Organism: Drosophila melanogaster
Source: FlyEnrichr library GO Biological Process GeneRIF
Set type: genes linked to the term through PubMed papers that mention both

Genes (12):
His2Av, Taf10, elav, Ssu72, brm, Tip60, gro, Polr2A, Pc, mod(mdg4), vtd, Nup98-96

Set: mRNA transcription by RNA polymerase II (GO:0042789)
